potassium channel inhibitor activity
Rattus norvegicus, Gene Ontology annotations

Binds to and stops, prevents, or reduces the activity of a potassium channel.

Identifier: GO:0019870
Parent terms: is a ion channel inhibitor activity; is a potassium channel regulator activity
Child terms with annotated genes: inward rectifier potassium channel inhibitor activity (1)
Aspect: molecular function
Evidence codes: IBA biological aspect of ancestor; IDA direct assay; IEA electronic annotation; IMP mutant phenotype; ISO sequence orthology; TAS traceable author statement

Genes annotated directly (6):
- Alox15 (arachidonate 15-lipoxygenase): enables, TAS PMID:15123652
- Cav3 (caveolin 3): enables, IMP PMID:22879586
- Nedd4l (NEDD4 like E3 ubiquitin protein ligase): enables, IEA; ISO
- Wnk1 (WNK lysine deficient protein kinase 1): enables, IDA PMID:16775035; IBA
- Wnk3 (WNK lysine deficient protein kinase 3): enables, IBA
- Wnk4 (WNK lysine deficient protein kinase 4): enables, IBA

Genes annotated directly: enables, ISO (7):
Ensa Kcna5 Kcne4 Nedd4 Prkaca Prkacb Wwp2

Further genes annotated to more specific terms (1):
Cav1
